# Liddle syndrome

Organism: Saccharomyces cerevisiae S288C
Source: Alliance of Genome Resources disease annotations
Evidence codes: ISS sequence or structural similarity

A renal tubular transport disease that is characterized by hypertension and hypokalemia caused by dysregulation of epithelial sodium channels causing over expression of the channel.

Associated genes (1):
- RSP5 (NEDD4 family E3 ubiquitin-protein ligase): implicated, ISS based on NEDD4 (Hsa) PMID:12684839

Identifier: DOID:0050477
Synonyms: Liddle's syndrome; LIDLS; pseudoaldosteronism
Parent terms: is a syndrome; is a renal tubular transport disease
